Organism: Mus musculus (genes given as human orthologs)
Source: Harmonizome dataset MPO Gene-Phenotype Associations
Set type: phenotype
Association: gene-phenotype associations from phenotyping studies of knockout mice
Measurement: association by various assays depending on phenotype

Genes (18):
- ALDH1A2 (aldehyde dehydrogenase 1 family member A2)
- BMP5 (bone morphogenetic protein 5)
- BMP7 (bone morphogenetic protein 7)
- BMPER (BMP binding endothelial regulator)
- CHRD (chordin)
- DLX5 (distal-less homeobox 5)
- DLX6 (distal-less homeobox 6)
- EYA1 (EYA transcriptional coactivator and phosphatase 1)
- FBLN1 (fibulin 1)
- FGFRL1 (fibroblast growth factor receptor like 1)
- FOXC1 (forkhead box C1)
- HOXA3 (homeobox A3)
- PAX9 (paired box 9)
- PKD1 (polycystin 1, transient receptor potential channel interacting)
- RAI1 (retinoic acid induced 1)
- RARA (retinoic acid receptor alpha)
- SATB2 (SATB homeobox 2)
- TBX1 (T-box transcription factor 1)

Set: abnormal thyroid cartilage morphology
any structural anomaly of the largest of the laryngeal cartilages (Mammalian Phenotype Ontology, MP_0002260)
Link: http://www.informatics.jax.org/searches/Phat.cgi?id=MP:0002260
